microRNA set: WIBG
Species: Homo sapiens
Database: miEAA, NPInter mature

microRNAs (40):
hsa-miR-3150a-3p, hsa-miR-597-5p, hsa-miR-424-3p, hsa-miR-149-3p, hsa-miR-3122, hsa-miR-34a-3p, hsa-miR-15b-3p, hsa-miR-7-2-3p, hsa-miR-1914-3p, hsa-miR-15a-3p, hsa-miR-4271, hsa-miR-4278, hsa-miR-548m, hsa-miR-3153, hsa-miR-3147, hsa-miR-28-3p, hsa-miR-3202, hsa-miR-637, hsa-miR-200a-3p, hsa-miR-1224-3p, hsa-miR-141-3p, hsa-miR-4259, hsa-miR-641, hsa-miR-625-3p, hsa-miR-4314,
hsa-miR-214-3p, hsa-miR-548n, hsa-miR-4291, hsa-miR-195-3p, hsa-miR-545-3p, hsa-miR-302a-3p, hsa-miR-3184-5p, hsa-miR-29a-3p, hsa-miR-92a-1-5p, hsa-miR-16-1-3p, hsa-miR-541-3p, hsa-miR-30b-3p, hsa-miR-423-3p, hsa-miR-1200, hsa-miR-497-3p
